Organism: Bos taurus
Source: Gene Ontology annotations
Aspect: biological process
Evidence codes: IEA electronic annotation

Genes annotated directly (1):
- DSC2 (desmocollin 2): involved in, IEA

Further genes annotated to more specific terms (3):
CTNNA3, DSP, JUP

GO term: cardiac muscle cell-cardiac muscle cell adhesion
The attachment of one cardiomyocyte to another cardiomyocyte via adhesion molecules.
Identifier: GO:0086042
Synonyms: cardiomyocyte-cardiomyocyte adhesion
Parent terms: is a homotypic cell-cell adhesion
Child terms with annotated genes: bundle of His cell-Purkinje myocyte adhesion involved in cell communication (4)
